ribonuclease MRP complex
Bos taurus, Gene Ontology annotations

A ribonucleoprotein complex that contains an RNA molecule of the snoRNA family, and cleaves the rRNA precursor as part of rRNA transcript processing. It also has other roles: In S. cerevisiae it is involved in cell cycle-regulated degradation of daughter cell-specific mRNAs, while in mammalian cells it also enters the mitochondria and processes RNAs to create RNA primers for DNA replication.

Identifier: GO:0000172
Synonyms: ribonuclease mitochondrial RNA processing complex; RNase MRP complex
Parent terms: is a sno(s)RNA-containing ribonucleoprotein complex; is a endoribonuclease complex
Aspect: cellular component
Evidence codes: IBA biological aspect of ancestor; IEA electronic annotation; ISS sequence or structural similarity

Genes annotated directly (6):
- POP1 (POP1 homolog, ribonuclease P/MRP subunit): part of, IEA; IBA
- POP4 (POP4 homolog, ribonuclease P/MRP subunit): part of, IEA; IBA
- POP5 (POP5 homolog, ribonuclease P/MRP subunit): part of, IEA; IBA
- RMP24 (ribonuclease MRP subunit p24): part of, ISS
- RPP25L (ribonuclease P/MRP subunit p25 like): part of, IBA
- RPP40 (ribonuclease P/MRP subunit p40): part of, IBA; IEA

Genes annotated directly: part of, IEA (6):
- RMP64 (ribonuclease MRP subunit p64)
- RMRP (RNA component of mitochondrial RNA processing endoribonuclease)
- RPP25 (ribonuclease P and MRP subunit p25)
- POP7 (POP7 homolog, ribonuclease P/MRP subunit)
- RPP30 (ribonuclease P/MRP subunit p30)
- RPP38 (ribonuclease P/MRP subunit p38)

Complexes and other annotated entities (1):
- long non-coding RNA NONBTAT024505.2: part of, IEA
